Therapeutic Target Database, clinical trial target

Drugs by highest clinical status
Phase 2: PRM-151 (modulator)

Function: Likely to play role in the modification of cellular properties that underlie long-term plasticity. Binds to agar matrix in a calcium-dependent manner.
Class: Pentaxin family
Synonyms: Neuronal pentraxin II; NPTX2; NPII; NP2
Gene: NPTX2
Target: Neuronal pentraxin-2 (NPTX2)
